# Glucagon signaling in metabolic regulation

Organism: Homo sapiens
Source: Harmonizome dataset Reactome Pathways 2014
Set type: pathway

Genes (33):
- ADCY1 (adenylate cyclase 1)
- ADCY2 (adenylate cyclase 2)
- ADCY3 (adenylate cyclase 3)
- ADCY4 (adenylate cyclase 4)
- ADCY5 (adenylate cyclase 5)
- ADCY6 (adenylate cyclase 6)
- ADCY7 (adenylate cyclase 7)
- ADCY8 (adenylate cyclase 8)
- ADCY9 (adenylate cyclase 9)
- GCG (glucagon)
- GCGR (glucagon receptor)
- GNAS (GNAS complex locus)
- GNB1 (G protein subunit beta 1)
- GNB2 (G protein subunit beta 2)
- GNB3 (G protein subunit beta 3)
- GNB4 (G protein subunit beta 4)
- GNG10 (G protein subunit gamma 10)
- GNG11 (G protein subunit gamma 11)
- GNG12 (G protein subunit gamma 12)
- GNG13 (G protein subunit gamma 13)
- GNG2 (G protein subunit gamma 2)
- GNG3 (G protein subunit gamma 3)
- GNG4 (G protein subunit gamma 4)
- GNG5 (G protein subunit gamma 5)
- GNG7 (G protein subunit gamma 7)
- GNG8 (G protein subunit gamma 8)
- PRKACA (protein kinase cAMP-activated catalytic subunit alpha)
- PRKACB (protein kinase cAMP-activated catalytic subunit beta)
- PRKACG (protein kinase cAMP-activated catalytic subunit gamma)
- PRKAR1A (protein kinase cAMP-dependent type I regulatory subunit alpha)
- PRKAR1B (protein kinase cAMP-dependent type I regulatory subunit beta)
- PRKAR2A (protein kinase cAMP-dependent type II regulatory subunit alpha)
- PRKAR2B (protein kinase cAMP-dependent type II regulatory subunit beta)

Link: http://www.reactome.org/PathwayBrowser/#/R-HSA-163359
